Set: gland development (GO:0048732)
Species: Drosophila melanogaster
Database: FlyEnrichr library GO Biological Process 2018
Set type: genes annotated to a Gene Ontology biological process

Genes (46):
- pnr (pannier)
- tup (tailup)
- SmD3 (Small ribonucleoprotein particle protein SmD3)
- tin (tinman)
- fkh (fork head)
- rib (ribbon)
- Pen (Pendulin)
- mew (multiple edematous wings)
- Abd-B (Abdominal B)
- hry (hairy)
- retn (retained)
- sage (salivary gland-expressed bHLH)
- Arl1 (ADP ribosylation factor-like 1)
- prod (proliferation disrupter)
- dmt (dalmatian)
- ecd (ecdysoneless)
- gl (glass)
- Ser (Serrate)
- hb (hunchback)
- scb (scab)
- zfh1 (Zn finger homeodomain 1)
- slv (saliva)
- mys (myospheroid)
- Antp (Antennapedia)
- gt (giant)
- srp (serpent)
- if (inflated)
- so (sine oculis)
- wg (wingless)
- rho (rhomboid)
- htl (heartless)
- N (Notch)
- hkb (huckebein)
- CrebA (Cyclic-AMP response element binding protein A)
- Egfr (Epidermal growth factor receptor)
- trh (trachealess)
- tsh (teashirt)
- kuz (kuzbanian)
- asrij (asrij)
- ush (u-shaped)
- sog (short gastrulation)
- dpp (decapentaplegic)
- garz (gartenzwerg)
- kug (kugelei)
- RpS21 (Ribosomal protein S21)
- tll (tailless)
